host-mediated perturbation of viral process
Sus scrofa, Gene Ontology annotations

A process in which a host organism alters or subverts a biological process being mediated by a virus with which it is infected.

Identifier: GO:0044788
Synonyms: modulation by host of viral process
Parent terms: is a host-mediated perturbation of symbiont process
Child terms with annotated genes: host-mediated perturbation of viral transcription (20); host-mediated suppression of viral proces (12); host-mediated activation of viral process (30); host-mediated perturbation of viral genome replication (7); host-mediated suppression of viral genome replication (5); host-mediated perturbation of viral RNA genome replication (4); modulation by host of viral glycoprotein metabolic process (2)
Aspect: biological process
Evidence codes: IEA electronic annotation

Genes annotated directly: involved in, IEA (6):
- CDC42 (cell division cycle 42)
- EEA1 (early endosome antigen 1)
- FASN (fatty acid synthase)
- HSPA8 (heat shock protein family A (Hsp70) member 8)
- PI4KA (phosphatidylinositol 4-kinase alpha)
- RAB5A (RAB5A, member RAS oncogene family)

Further genes annotated to more specific terms (47):
ANXA2, APCS, APOE, CAV2, CCL3L1, CCNK, CCNT1, CSF1R, CTDP1, DDX3X, EEF1A1, EP300, F1RTW1, FBXL2, FMR1, HMGA2, HMOX1, HMOX2, IGF2R, JUN, LEF1, PAIP1, PC, PHB1, PIK3C3,
POU2F3, PPIB, PPP1R15A, PTX3, RRP1B, SMARCA4, SMARCB1, SMC6, SNW1, SP1, STOM, TAF11, TARDBP, TBC1D20, TFAP4, TMEM41B, YTHDC2, ZBED1, ZDHHC20, ZDHHC9, ZNF502, ZNF639
